prothoracic gland primordium
Drosophila melanogaster, Alliance of Genome Resources curated wild-type expression

The primordium that will form the embryonic/larval prothoracic gland, a substructure of the embryonic/larval ring gland. It originates in the dorsal ectoderm of T1, from which it segregates during stage 15 to form bilateral clusters near the heart precursors. In late embryogenesis, it partially fuses with the corpus allatum.

Identifier: FBbt:00005497
Parent terms: is a dorsal ectoderm derivative; is a ring gland primordium

Genes expressed here (1):
- Start1 (Start1): (embryonic stage 17, RNA in situ) PMID:14745013; (embryonic stage 16, RNA in situ) PMID:14745013
